Organism: Mus musculus
Source: Enrichr library MGI Mammalian Phenotype Level 4 2024
Set type: genes associated with a phenotype
Resource: http://www.informatics.jax.org/

Genes (42):
- Cebpe (CCAAT/enhancer binding protein epsilon)
- Sh2b3 (SH2B adaptor protein 3)
- Ccne1 (cyclin E1)
- Cd47 (CD47 antigen (Rh-related antigen, integrin-associated signal transducer))
- Cyp19a1 (cytochrome P450, family 19, subfamily a, polypeptide 1)
- Itgb2 (integrin beta 2)
- MIR146A
- Asxl1 (ASXL transcriptional regulator 1)
- Diaph1 (diaphanous related formin 1)
- Jam2 (junction adhesion molecule 2)
- Htr3a (5-hydroxytryptamine (serotonin) receptor 3A)
- Egr1 (early growth response 1)
- Cnn2 (calponin 2)
- Relb (Relb proto-oncogene, NFKB subunit)
- Rbl1 (RB transcriptional corepressor like 1)
- Csf3r (colony stimulating factor 3 receptor)
- Dcc (DCC netrin 1 receptor)
- Tet2 (tet methylcytosine dioxygenase 2)
- Uros (uroporphyrinogen III synthase)
- Crebbp (CREB binding protein)
- Sipa1 (signal-induced proliferation associated gene 1)
- Flt3 (FMS-like tyrosine kinase 3)
- Clspn (claspin)
- Cdkn2c (cyclin dependent kinase inhibitor 2C)
- Myb (Myb proto-oncogene, transcription factor)
- Npm1 (nucleophosmin 1)
- Lcn2 (lipocalin 2)
- Esr2 (estrogen receptor 2 (beta))
- Smap1 (small ArfGAP 1)
- Irf8 (interferon regulatory factor 8)
- Spta1 (spectrin alpha, erythrocytic 1)
- Prkdc (protein kinase, DNA activated, catalytic polypeptide)
- Ociad1 (OCIA domain containing 1)
- Lig1 (ligase I, DNA, ATP-dependent)
- Cebpb (CCAAT/enhancer binding protein beta)
- Jam3 (junction adhesion molecule 3)
- Samd9l (sterile alpha motif domain containing 9-like)
- Nfkbia (nuclear factor of kappa light polypeptide gene enhancer in B cells inhibitor, alpha)
- Gnrh1 (gonadotropin releasing hormone 1)
- Spi1 (Spi-1 proto-oncogene)
- Sharpin (SHANK-associated RH domain interacting protein)
- Spp1 (secreted phosphoprotein 1)

Gene list: Increased Bone Marrow Cell Number MP:0000321
